Organism: Xenopus laevis
Source: Alliance of Genome Resources disease annotations
Evidence codes: IEA electronic annotation

Associated genes (2):
- ndrg1.L (N-myc downstream regulated 1 L homeolog): implicated via orthology, IEA based on NDRG1 (Hsa)
- ndrg1.S (N-myc downstream regulated 1 S homeolog): implicated via orthology, IEA based on NDRG1 (Hsa)

Disease: Charcot-Marie-Tooth disease type 4D
A Charcot-Marie-Tooth disease type 4 that has material basis in homozygous mutation in the N-myc downstream-regulated gene-1 (NDRG1) on chromosome 8q24.
Identifier: DOID:0110186
Synonyms: Charcot-Marie-Tooth disease, demyelinating, autosomal recessive, type 4D; Charcot-Marie-Tooth disease, demyelinating, type 4D; Charcot-Marie-Tooth neuropathy, type 4D; CMT4D; hereditary motor and sensory neuropathy, LOM type; HMSN4D
Parent terms: is a Charcot-Marie-Tooth disease type 4; is a autosomal recessive disease; is a Refsum disease
